Organism: Homo sapiens
Source: Harmonizome dataset Pathway Commons Protein-Protein Interactions
Set type: interacting protein
Association: protein-protein associations from low-throughput or high-throughput protein-protein interaction data
Measurement: association by data aggregation

Genes (116):
- CDK4 (cyclin dependent kinase 4)
- NUDC (nuclear distribution C, dynein complex regulator)
- POLR2H (RNA polymerase II, I and III subunit H)
- SGPL1 (sphingosine-1-phosphate lyase 1)
- REL (REL proto-oncogene, NF-kB subunit)
- POLR1E (RNA polymerase I subunit E)
- POLR1A (RNA polymerase I subunit A)
- PPP6C (protein phosphatase 6 catalytic subunit)
- USP43 (ubiquitin specific peptidase 43)
- MAGI3 (membrane associated guanylate kinase, WW and PDZ domain containing 3)
- RADX (RPA1 related single stranded DNA binding protein, X-linked)
- DNAJB6 (DnaJ heat shock protein family (Hsp40) member B6)
- TUBA1A (tubulin alpha 1a)
- NFKBIB (NFKB inhibitor beta)
- MTIF2 (mitochondrial translational initiation factor 2)
- RASAL2 (RAS protein activator like 2)
- PRKACA (protein kinase cAMP-activated catalytic subunit alpha)
- CDC37 (cell division cycle 37, HSP90 cochaperone)
- HACL2 (2-hydroxyacyl-CoA lyase 2)
- CHUK (component of inhibitor of nuclear factor kappa B kinase complex)
- IPO7 (importin 7)
- ARHGEF2 (Rho/Rac guanine nucleotide exchange factor 2)
- ANKRD52 (ankyrin repeat domain 52)
- YWHAH (tyrosine 3-monooxygenase/tryptophan 5-monooxygenase activation protein eta)
- FKBP5 (FKBP prolyl isomerase 5)
- UBR5 (ubiquitin protein ligase E3 component n-recognin 5)
- NR3C1 (nuclear receptor subfamily 3 group C member 1)
- YWHAE (tyrosine 3-monooxygenase/tryptophan 5-monooxygenase activation protein epsilon)
- YWHAB (tyrosine 3-monooxygenase/tryptophan 5-monooxygenase activation protein beta)
- USP44 (ubiquitin specific peptidase 44)
- PPM1G (protein phosphatase, Mg2+/Mn2+ dependent 1G)
- CDK9 (cyclin dependent kinase 9)
- RPN1 (ribophorin I)
- PYGL (glycogen phosphorylase L)
- CUL1 (cullin 1)
- IQGAP2 (IQ motif containing GTPase activating protein 2)
- KIFBP (kinesin family binding protein)
- UBC (ubiquitin C)
- AGO2 (argonaute RISC catalytic component 2)
- SLC39A7 (solute carrier family 39 member 7)
- FBXW11 (F-box and WD repeat domain containing 11)
- NCOR1 (nuclear receptor corepressor 1)
- SRPRA (SRP receptor subunit alpha)
- IPO9 (importin 9)
- HUWE1 (HECT, UBA and WWE domain containing E3 ubiquitin protein ligase 1)
- PRKN (parkin RBR E3 ubiquitin protein ligase)
- ANKMY2 (ankyrin repeat and MYND domain containing 2)
- MCC (MCC regulator of Wnt signaling pathway)
- SKP1 (S-phase kinase associated protein 1)
- POLR2L (RNA polymerase II, I and III subunit L)
- ACAD11 (acyl-CoA dehydrogenase family member 11)
- CACYBP (calcyclin binding protein)
- SHCBP1 (SHC binding and spindle associated 1)
- PPP5C (protein phosphatase 5 catalytic subunit)
- F7 (coagulation factor VII)
- DICER1 (dicer 1, ribonuclease III)
- HSP90AB1 (heat shock protein 90 alpha family class B member 1)
- MCM4 (minichromosome maintenance complex component 4)
- CDC37L1 (cell division cycle 37 like 1, HSP90 cochaperone)
- CETN2 (centrin 2)
- NUDCD3 (NudC domain containing 3)
- SUGT1 (SGT1 assembly cochaperone of MIS12 kinetochore complex)
- SHPRH (SNF2 histone linker PHD RING helicase)
- KRR1 (KRR1 small subunit processome component)
- SRPRB (SRP receptor subunit beta)
- CETN1 (centrin 1)
- IKBKG (inhibitor of nuclear factor kappa B kinase regulatory subunit gamma)
- AURKB (aurora kinase B)
- VPS35 (VPS35 retromer complex component)
- NFKB2 (nuclear factor kappa B subunit 2)
- PNPLA2 (patatin like domain 2, triacylglycerol lipase)
- MCMBP (minichromosome maintenance complex binding protein)
- TEDC1 (tubulin epsilon and delta complex 1)
- GTF3C4 (general transcription factor IIIC subunit 4)
- AGO1 (argonaute RISC component 1)
- HSP90AA1 (heat shock protein 90 alpha family class A member 1)
- MCM6 (minichromosome maintenance complex component 6)
- TTC4 (tetratricopeptide repeat domain 4)
- HCFC1 (host cell factor C1)
- USP49 (ubiquitin specific peptidase 49)
- UBA52 (ubiquitin A-52 residue ribosomal protein fusion product 1)
- KPNA2 (karyopherin subunit alpha 2)
- POLR1B (RNA polymerase I subunit B)
- AHSA1 (activator of HSP90 ATPase activity 1)
- EGLN1 (egl-9 family hypoxia inducible factor 1)
- LRPPRC (leucine rich pentatricopeptide repeat containing)
- ARAF (A-Raf proto-oncogene, serine/threonine kinase)
- LRRC40 (leucine rich repeat containing 40)
- IKBKB (inhibitor of nuclear factor kappa B kinase subunit beta)
- ACSL3 (acyl-CoA synthetase long chain family member 3)
- HADHA (hydroxyacyl-CoA dehydrogenase trifunctional multienzyme complex subunit alpha)
- PSME3 (proteasome activator subunit 3)
- WDR3 (WD repeat domain 3)
- CDK11A (cyclin dependent kinase 11A)
- ILK (integrin linked kinase)
- CHORDC1 (cysteine and histidine rich domain containing 1)
- ALDH3A2 (aldehyde dehydrogenase 3 family member A2)
- RELA (RELA proto-oncogene, NF-kB subunit)
- CETN3 (centrin 3)
- COPA (coat protein complex I subunit alpha)
- POLR1G (RNA polymerase I subunit G)
- YARS2 (tyrosyl-tRNA synthetase 2)
- HADHB (hydroxyacyl-CoA dehydrogenase trifunctional multienzyme complex subunit beta)
- GLMN (glomulin)
- NFKB1 (nuclear factor kappa B subunit 1)
- NAA38 (N-alpha-acetyltransferase 38, NatC auxiliary subunit)
- POLR1D (RNA polymerase I and III subunit D)
- ANKRD44 (ankyrin repeat domain 44)
- PPP6R2 (protein phosphatase 6 regulatory subunit 2)
- FN3KRP (fructosamine 3 kinase related protein)
- NUP85 (nucleoporin 85)
- PTGES3 (prostaglandin E synthase 3)
- PPP6R3 (protein phosphatase 6 regulatory subunit 3)
- STIP1 (stress induced phosphoprotein 1)
- ANKRD28 (ankyrin repeat domain 28)
- PPP6R1 (protein phosphatase 6 regulatory subunit 1)

Set: PDCD2
programmed cell death 2. This gene encodes a nuclear protein expressed in a variety of tissues. Expression of this gene has been shown to be repressed by B-cell CLL/lymphoma 6 (BCL6), a transcriptional repressor required for lymph node germinal center development, suggesting that BCL6 regulates apoptosis by its effects on this protein. Alternative splicing results in multiple transcript variants and pseudogenes have been identified on chromosomes 9 and 12. [provided by RefSeq, Dec 2010] (NCBI Entrez Gene Database, 5134)
Link: http://www.ncbi.nlm.nih.gov/gene/5134
